Organism: Homo sapiens
Source: miEAA, miRTarBase mature

microRNAs (2):
- hsa-miR-26b-5p
- hsa-miR-335-5p

microRNA set: DCHS2
